CDC14 phosphatases
Homo sapiens, HGNC gene groups

Identifier: HGNC group 900
Parent terms: subgroup of Dual specificity phosphatases (DUSP)

Members (4):
- CDC14A (cell division cycle 14A)
- CDC14B (cell division cycle 14B)
- CDKN3 (cyclin dependent kinase inhibitor 3)
- PTPDC1 (protein tyrosine phosphatase domain containing 1)
